negative regulation of translational frameshifting
Arabidopsis thaliana, Gene Ontology annotations

Any process that stops, prevents or reduces the frequency, rate or extent of translational frameshifting.

Identifier: GO:2001125
Parent terms: is a negative regulation of translational elongation; is a regulation of translational frameshifting
Regulates: negatively regulates translational frameshifting
Aspect: biological process
Evidence codes: IBA biological aspect of ancestor

Genes annotated directly (3):
- RACK1B_AT (receptor for activated C kinase 1B): involved in, IBA
- ATARCA (Transducin/WD40 repeat-like superfamily protein): involved in, IBA
- RACK1C_AT (receptor for activated C kinase 1C): involved in, IBA
